GO term: S-methylmethionine transport
Species: Saccharomyces cerevisiae S288C
Database: Gene Ontology annotations
Description: The directed movement of S-methylmethionine into, out of or within a cell, or between cells, by means of some agent such as a transporter or pore.
Identifier: GO:0015806
Parent terms: is a modified amino acid transport; is a sulfur compound transport
Aspect: biological process
Evidence codes: IMP mutant phenotype

Genes annotated directly (1):
- MMP1 (S-methylmethionine permease MMP1): involved in, IMP PMID:10497160
